Organism: Homo sapiens
Source: miEAA, miRPathDB GO Biological process mature

microRNAs (4):
- hsa-miR-212-3p
- hsa-miR-200a-3p
- hsa-miR-199a-5p
- hsa-miR-6789-5p

microRNA set: adrenal gland development
